Medullary reticular cell (MedRCs), Undefined
Mus musculus, CellMarker 2.0

Cell Ontology: CL:0009106
Papers: Differentiation and activation of fibroblastic reticular cell. Immunological reviews 2021 (PMID 34046914)
Tissue: Undefined
Condition: normal

Marker genes (2):
- Inmt (indolethylamine N-methyltransferase): experiment (PMID 34046914)
- Nr4a1 (nuclear receptor subfamily 4, group A, member 1): experiment (PMID 34046914)
